Organism: Mus musculus
Source: singleCellBase
Tissue: Skin

Markers, PMID 32094197 (12):
Angptl7, Cd34, Dkk3, Grem1, Id2, Krt24, Pdzrn4, Postn, S100a4, Sfrp1, Thsd1, Tnc

Cell type: Bulge hfscs, Skin
Papers: The aging skin microenvironment dictates stem cell behavior
